organophosphate biosynthetic process
Caenorhabditis elegans, Gene Ontology annotations

The chemical reactions and pathways resulting in the biosynthesis of deoxyribose phosphate, the phosphorylated sugar 2-deoxy-erythro-pentose.

Identifier: GO:0090407
Parent terms: is a biosynthetic process; is a organophosphate metabolic process
Child terms with annotated genes: phospholipid biosynthetic process (104); thiamine diphosphate biosynthetic process (1); molybdopterin cofactor biosynthetic process (9); inositol phosphate biosynthetic process (7); phosphagen biosynthetic process (6); pyridoxal 5'-phosphate biosynthetic process (2); glyceraldehyde-3-phosphate biosynthetic process (1); glycerol-3-phosphate biosynthetic process (2); deoxyribose phosphate biosynthetic process (4); ribose phosphate biosynthetic process (94); nucleoside phosphate biosynthetic process (144)
Aspect: biological process
Evidence codes: IEA electronic annotation

Genes annotated directly (1):
- prps-1 (ribose-phosphate diphosphokinase): involved in, IEA

Further genes annotated to more specific terms (271):
asb-2, moc-6, T22D1.3, gcy-21, F38B6.4, F53B1.2, psd-1, nadk-2, acy-2, thk-1, F19B6.1, ZC8.6, mboa-7, pgap-3, ctps-1, Y65B4A.8, nmat-1, asg-2, pdha-1, F49E8.8, D1069.3, ipmk-1, abhd-5.2, atp-3, umps-1,
inpp-4B, tpi-1, nmrk-1, dlat-2, B0001.4, gcy-37, F58F12.1, nprt-1, pcyt-1, mppe-1, ZC434.8, gcy-5, ger-1, hprt-1, pigc-1, lin-46, pgm-3, pign-1, let-754, ckb-1, acly-1, pigb-1, sms-5, tag-335, pssy-2,
F38B2.4, acl-12, Y48E1B.17, pnp-1, F49E12.12, ckc-1, ept-1, gars-1, C14B9.3, srdf-3, ndk-1, lfe-2, piki-1, dtmk-1, fdps-1, C56A3.8, idi-1, bus-24, cept-2, gcy-6, C26D10.4, F52B11.2, adsl-1, adss-1, R12E2.11,
gcy-18, atp-4, daf-11, pcyt-2.2, ZC262.5, gna-1, gcy-3, ppcd-1, argk-1, pigq-1, acy-4, sqv-4, pgap-2, gcy-35, pifk-1B, F37B12.3, Y82E9BR.3, acs-19, cyc-1, R04F11.2, gcy-1, T05G5.5, ZK643.2, cka-2, gcy-23,
vacl-14, paic-1, F17C8.9, acy-1, figo-1, Y38F1A.8, cdgs-1, gcy-4, F57B9.1, abhd-5.1, gcy-29, gcy-15, age-1, dgk-5, cox-5B, F40F8.1, unc-32, gna-2, dhod-1, unc-26, W10C8.5, pigo-1, ppk-2, C55B6.1, pssy-1,
upp-1, ttx-7, gcy-31, odr-1, mboa-6, gcy-12, adk-1, sms-3, vps-34, pigw-1, ZK185.4, F46H5.3, cept-1, Y34B4A.2, hpo-18, pigk-1, nmat-2, Y22D7AR.6, ppk-3, gcy-34, Y18H1A.11, pigl-1, pcyt-2.1, pyr-1, sms-2,
bre-1, pmt-2, dgk-3, H32C10.1, pgs-1, ckb-4, gcy-22, Y71H2AM.6, ndx-4, F54D5.7, T23G11.7, acl-1, gfat-2, exc-12, pisy-1, gcy-11, pigu-1, crls-1, T03F6.3, F35C11.4, F11G11.13, F13E6.2, pigv-1, ttc-7, atp-6,
flad-1, vha-10, pdxk-1, gcy-9, gmd-2, gcy-17, gcy-13, T23B12.5, pnk-4, atp-1, gcy-20, Y48B6A.13, K03H1.13, C29F7.3, pigm-1, R05D3.6, F32D8.13, arv-1, ZK792.7, ppk-1, acly-2, moc-1, atic-1, R11F4.1, mlcd-1,
R53.4, mocs-1, moc-3, sms-1, ppat-1, gcy-7, ampd-1, aprt-1, pps-1, F32B5.1, T26E3.7, moc-5, kynu-1, ckb-2, ZK632.4, mvk-1, lid-1, acy-3, gcy-27, tpk-1, ckb-3, gcy-33, dlat-1, pod-2, pdhb-1,
ippk-1, F46F11.1, acl-2, T28F3.5, tyms-1, cka-1, rfk-1, gfat-1, guk-1, F30A10.3, gcy-32, gmps-1, pld-1, asg-1, gcy-8, gcy-14, pmt-1, W04G3.5, asb-1, pnk-1, pifk-1A, F49H6.5, dgk-4, moc-2, atl-1,
Y71F9B.2, haao-1, pfas-1, gcy-36, atp-5, pigs-1, qns-1, sqv-1, inos-1, kmo-1, T20F7.3, atp-2, Y69A2AR.18, F36H9.5, acl-6, C05C8.7, gcy-19, gcy-25, gcy-28, piga-1, pigg-1
